Organism: Mus musculus
Source: Mouse Genome Informatics, Mammalian Phenotype annotations of single-gene genotypes

Genes whose perturbation gives this phenotype (15):
- Clcn5 (chloride channel, voltage-sensitive 5): Clcn5<tm1Tjj>/Y PMID:11099045; Clcn5<tm1Gug>/Y PMID:11115837; Clcn5<tm2.1Tjj>/Y PMID:20430975; 1 more
- Cyp27b1 (cytochrome P450, family 27, subfamily b, polypeptide 1): Cyp27b1<tm1Dgo>/Cyp27b1<tm1Dgo> PMID:11416220
- Gpr4 (G protein-coupled receptor 4): Gpr4<tm1Mglg>/Gpr4<tm1Mglg> PMID:26068853
- Gprc6a (G protein-coupled receptor, family C, group 6, member A): Gprc6a<tm1Ldq>/Gprc6a<tm1Ldq> PMID:19050760
- Gy (gyro deletion region): Gy/Y PMID:3460077
- Hnf1a (HNF1 homeobox A): Hnf1a<tm1Mya>/Hnf1a<tm1Mya> PMID:8598044; Hnf1a<tm2Mya>/Hnf1a<tm2Mya> PMID:8598044
- Igk (immunoglobulin kappa chain complex): Igk<tm1.1Cog>/Igk<tm1.1Cog> PMID:16543471
- Kcnk1 (potassium channel, subfamily K, member 1): Kcnk1<tm1.1Barh>/Kcnk1<tm1.1Barh> PMID:16025300
- Nherf1 (NHERF family PDZ scaffold protein 1): Nherf1<tm1Ssl>/Nherf1<tm1Ssl> PMID:12169661
- Phex (phosphate regulating endopeptidase homolog, X-linked): Phex<Hyp>/Y PMID:3460077; Phex<Mhdabap024>/Phex<+> PMID:29735309
- Slc34a1 (solute carrier family 34 (sodium phosphate), member 1): Slc34a1<tm1Hten>/Slc34a1<tm1Hten> PMID:9560283; Slc34a1<tm1Hten>/Slc34a1<tm1Hten> PMID:19570882
- Slc5a2 (solute carrier family 5 (sodium/glucose cotransporter), member 2): Slc5a2<tm1Lex>/Slc5a2<tm1Lex> PMID:23149623
- Trpv5 (transient receptor potential cation channel, subfamily V, member 5): Trpv5<tm1Bind>/Trpv5<tm1Bind> PMID:14679186; Trpv5<Hcalc1>/Trpv5<Hcalc1> PMID:23383183
- Umod (uromodulin): Umod<tm1Xrw>/Umod<tm1Xrw> PMID:17898038
- Whamm (WAS protein homolog associated with actin, golgi membranes and microtubules): Whamm<tm1b(KOMP)Wtsi>/Whamm<tm1b(KOMP)Wtsi> PMID:38598293

Phenotype: increased urine phosphate level
an increase in phosphate amount in the urine
Identifier: MP:0002901
Synonyms: hyperphosphaturia; increased urinary phosphate level
Parent terms: is a abnormal urine phosphate level
